ACF complex
Homo sapiens, HGNC gene groups

An ATP-dependent chromatin remodeling complex, that regulates the even spacing of nucleosomes along the chromatin thus promoting chromatin assembly and the repression of transcription. The BAZ1A subunit can enhance and direct the process provided by the ATPase subunit, SMARCA5, probably through targeting pericentromeric heterochromatin in late S phase. Moves end-positioned nucleosomes to a predominantly central position. The ATPase activity of the complex is regulated by the length of flanking DNA. Also involved in facilitating the DNA replication process. References: PMID:28801535.

Identifier: HGNC group 3337
Parent terms: subgroup of ISWI complexes

Members (2):
- BAZ1A (bromodomain adjacent to zinc finger domain 1A)
- SMARCA5 (SNF2 related chromatin remodeling ATPase 5)
